Organism: Mus musculus
Source: miEAA, miRTarBase mature

microRNAs (1):
- mmu-miR-694

microRNA set: Dpy19l2
